Organism: Homo sapiens
Source: KEA3, STRING library
Content: functional partners from STRING

Associated proteins (3699):
A1BG-AS1, AANAT, AARS1, AARS2, ABCA1, ABCB1, ABCC1, ABCC2, ABCC8, ABCE1, ABCF3, ABCG2, ABHD5, ABL1, ABL2, ABTB1, ACACA, ACACB, ACAD10, ACAD11, ACAN, ACAP3, ACE, ACHE, ACIN1,
ACKR2, ACKR3, ACLY, ACP5, ACSL1, ACSL4, ACTA1, ACTA2, ACTB, ACTBL2, ACTC1, ACTG1, ACTG2, ACTL10, ACTL6A, ACTL6B, ACTL7A, ACTL7B, ACTL8, ACTL9, ACTR10, ACTR1A, ACTR1B, ACTR2, ACTR3,
ACTR3B, ACTR3C, ACTR8, ACTRT1, ACTRT2, ACTRT3, ACVR1, ACVR1B, ACVR1C, ACVR2A, ACVR2B, ACVRL1, ADAM17, ADAR, ADARB1, ADARB2, ADCY1, ADCY10, ADCY3, ADCY4, ADCY5, ADCY6, ADCY7, ADCY8, ADCY9,
ADGB, ADIPOQ, ADIPOR1, ADIPOR2, ADK, ADORA1, ADORA2A, ADORA2B, ADORA3, ADRA1B, ADRA1D, ADRB2, AFG2A, AFG2B, AFP, AGER, AGFG1, AGL, AGO1, AGO2, AGRP, AGT, AGTR1, AGTR2, AHI1,
AHR, AIF1, AIF1L, AIFM1, AIRE, AK2, AK6, AKAP13, AKAP17A, AKR1B1, AKT1, AKT1S1, AKT2, AKT3, AKTIP, ALB, ALDH18A1, ALDH1A1, ALDH7A1, ALDOA, ALK, ALMS1, ALOX5, ALPL, ALPP,
AMBRA1, AMHR2, ANGPT1, ANGPT2, ANGPT4, ANGPTL1, ANGPTL2, ANGPTL3, ANGPTL4, ANGPTL5, ANGPTL6, ANGPTL7, ANK1, ANK3, ANKFY1, ANKHD1, ANKK1, ANKRD1, ANKRD17, ANKRD26, ANKRD27, ANKRD28, ANKRD49, ANKRD52, ANKS1A,
ANKS6, ANPEP, ANXA5, AP3B1, AP3M1, APAF1, APC, APEH, APEX1, APOB, APOE, APP, APPL1, AR, ARAF, ARC, AREG, AREL1, ARF1, ARF3, ARF4, ARF5, ARF6, ARFGEF1, ARFGEF2,
ARG1, ARG2, ARHGAP11A, ARHGAP11B, ARHGAP35, ARHGAP36, ARHGAP6, ARHGAP8, ARHGEF1, ARHGEF11, ARHGEF12, ARHGEF15, ARHGEF16, ARHGEF2, ARHGEF28, ARHGEF3, ARHGEF7, ARHGEF9, ARID1A, ARID1B, ARID2, ARL1, ARL10, ARL11, ARL13B,
ARL14, ARL15, ARL16, ARL17A, ARL17B, ARL3, ARL4A, ARL4C, ARL4D, ARL5A, ARL5B, ARL5C, ARL6, ARL8A, ARL8B, ARL9, ARMC8, ARNT, ARPC1A, ARPP19, ARRB1, ARRB2, ARRDC4, ARSJ, ASB3,
ASCC1, ASF1A, ASF1B, ASH1L, ASL, ASNS, ASPG, ASPM, ASPSCR1, ASS1, ASZ1, ATAD2, ATAD2B, ATCAY, ATF2, ATF3, ATF4, ATF5, ATF6, ATG10, ATG101, ATG12, ATG13, ATG14, ATG16L1,
ATG16L2, ATG2A, ATG2B, ATG3, ATG4A, ATG4B, ATG4C, ATG4D, ATG5, ATG7, ATG9A, ATIC, ATM, ATMIN, ATN1, ATP11A, ATP12A, ATP13A1, ATP13A2, ATP2A1, ATP2A2, ATP2A3, ATP2C1, ATP2C2, ATP4A,
ATP5F1A, ATP5F1B, ATP5MC1, ATP5PB, ATP5PF, ATP6V0A1, ATP6V0A2, ATP6V0A4, ATP6V0D1, ATP6V0D2, ATP6V1A, ATP6V1B1, ATP6V1B2, ATP6V1F, ATP7A, ATP7B, ATR, ATRIP, ATRX, ATXN1, ATXN2, ATXN2L, ATXN3, ATXN7, ATXN7L1,
ATXN7L3, AURKA, AURKB, AURKC, AVPR2, AWAT1, AWAT2, AXIN1, AXIN2, AXL, B2M, BAAT, BACE1, BAD, BAG3, BAG6, BAK1, BANF1, BAP1, BARD1, BATF, BAX, BAZ1A, BAZ1B, BAZ2A,
BAZ2B, BBC3, BBS10, BBS4, BCAR1, BCAT1, BCAT2, BCHE, BCKDHA, BCKDK, BCL10, BCL2, BCL2A1, BCL2L1, BCL2L11, BCL2L2, BCL3, BCL6, BCR, BDNF, BDP1, BECN1, BGLAP, BHLHE40, BID,
BIRC2, BIRC3, BIRC5, BIRC6, BIVM-ERCC5, BLK, BLM, BLNK, BLTP1, BMAL1, BMF, BMI1, BMP2, BMP4, BMP7, BMPR1A, BMPR1B, BMPR2, BMX, BNIP3, BNIP3L, BPTF, BRAF, BRAT1, BRCA1,
BRCA2, BRCC3, BRD2, BRD3, BRD4, BRD8, BRDT, BRPF1, BRSK2, BRWD1, BRWD3, BSG, BSX, BTAF1, BTC, BTF3, BTF3L4, BTK, BTRC, BUB1, BUB1B, BYSL, C1QBP, C3AR1, C5AR1,
C5AR2, C9orf72, CA14, CA2, CA9, CAB39, CABIN1, CABP1, CABP2, CABP4, CABP5, CABP7, CACNA1A, CACNA1C, CACUL1, CAD, CALB1, CALB2, CALCA, CALCOCO2, CALM1, CALM2, CALM3, CALML3, CALML4,
CALML5, CALML6, CALN1, CALR, CALU, CAMK1, CAMK2A, CAMK4, CAMKK1, CAMKK2, CANX, CAPN1, CAPN10, CAPN11, CAPN12, CAPN13, CAPN14, CAPN15, CAPN2, CAPN3, CAPN5, CAPN6, CAPN7, CAPN8, CAPN9,
CARD11, CARD14, CARM1, CARTPT, CASKIN2, CASP1, CASP2, CASP3, CASP6, CASP7, CASP8, CASP9, CASR, CAST, CASTOR1, CAT, CAV1, CBL, CCAR2, CCDC88A, CCK, CCL2, CCL21, CCL3, CCL5,
CCN1, CCN2, CCN4, CCNA1, CCNA2, CCNB1, CCNB2, CCNB3, CCNC, CCND1, CCND2, CCND3, CCNE1, CCNE2, CCNF, CCNG1, CCNG2, CCNI, CCNI2, CCNJL, CCNL2, CCNO, CCNP, CCNT1, CCR2,
CCR4, CCR5, CCR7, CCR9, CCT4, CCT6A, CCT6B, CD19, CD1D, CD2, CD24, CD244, CD27, CD274, CD276, CD28, CD300C, CD33, CD34, CD36, CD38, CD4, CD40, CD40LG, CD44,
CD46, CD47, CD48, CD5, CD52, CD63, CD68, CD69, CD74, CD79A, CD79B, CD80, CD83, CD86, CD8A, CDC14A, CDC14B, CDC16, CDC20, CDC20B, CDC25A, CDC25B, CDC25C, CDC37, CDC42,
CDC42BPA, CDC42BPB, CDC42BPG, CDC45, CDC6, CDC7, CDC73, CDCA5, CDH1, CDH17, CDH2, CDH5, CDIPT, CDK1, CDK11A, CDK11B, CDK14, CDK15, CDK16, CDK17, CDK18, CDK2, CDK3, CDK4, CDK5,
CDK5RAP2, CDK6, CDK7, CDK8, CDK9, CDKL5, CDKN1A, CDKN1B, CDKN1C, CDKN2A, CDKN2B, CDKN2C, CDKN2D, CDKN3, CDS1, CDS2, CDX2, CEACAM5, CEBPA, CEBPB, CECR2, CENPA, CENPC, CENPE, CEP85,
CERK, CERS2, CERS5, CERS6, CETN1, CETN2, CETN3, CFAP44, CFI, CFL1, CFLAR, CFP, CFTR, CHAT, CHCT1, CHD1, CHD1L, CHD3, CHD4, CHD5, CHD6, CHD7, CHD8, CHD9, CHEK1,
CHEK2, CHGA, CHKA, CHMP2B, CHMP5, CHP1, CHP2, CHRNA2, CHRNA4, CHST14, CHTF18, CHUK, CIB1, CIB2, CIB3, CIB4, CIMAP3, CIP2A, CIROZ, CISH, CIT, CKAP5, CKM, CLEC11A, CLIC1,
CLINT1, CLIP1, CLIP4, CLK1, CLK2, CLK4, CLN3, CLN6, CLOCK, CLPP, CLTC, CLTCL1, CLU, CLXN, CMAS, CMPK1, CNBD2, CNOT1, CNOT3, CNR1, CNR2, CNTF, CNTLN, CNTNAP2, COL18A1,
COL1A1, COL4A1, COL4A3, COL4A4, COL4A5, COP1, COPS5, COPS6, CORO1A, COX4I1, COX4I2, COX8A, CP, CPAP, CPB1, CPEB1, CPLANE2, CPS1, CPSF1, CPT1A, CPT1B, CPT1C, CREB1, CREBBP, CREBRF,
CRH, CRK, CRKL, CRP, CRTC1, CRTC2, CRY1, CRYAB, CRYZ, CS, CSF1, CSF1R, CSF2, CSF3, CSK, CSN2, CSNK1E, CSNK2A1, CSNK2A2, CSNK2A3, CSNK2B, CT55, CTBP1, CTCF, CTLA4,
CTNNB1, CTNND1, CTR9, CTRL, CTSA, CTSB, CTSC, CTSD, CTSE, CTSK, CTSL, CTTN, CTTNBP2, CUL1, CUL2, CUL3, CUL4A, CUL4B, CUL5, CUL7, CUX1, CUX2, CXCL1, CXCL10, CXCL12,
CXCL16, CXCL8, CXCL9, CXCR2, CXCR3, CXCR4, CXCR5, CYBA, CYBB, CYCS, CYFIP1, CYFIP2, CYLD, CYP17A1, CYP19A1, CYP1A1, CYP21A2, CYP2B6, CYP2E1, CYP3A4, CYP3A5, CYS1, CYTH2, CYTH3, DAAM1,
DAAM2, DAB2IP, DAP, DAPK1, DAPK2, DAPK3, DAXX, DBN1, DCAF10, DCN, DCP2, DCTN1, DCTPP1, DCX, DCXR, DDB1, DDB2, DDIT3, DDIT4, DDIT4L, DDX10, DDX20, DDX3X, DDX41, DDX49,
DDX5, DDX53, DDX54, DDX60, DDX60L, DECR1, DEPDC5, DEPTOR, DGAT1, DGAT2, DGAT2L6, DGCR8, DGKA, DGKB, DGKE, DGKI, DGKK, DGKQ, DGKZ, DHFR, DHODH, DHX33, DHX58, DHX8, DHX9,
DIABLO, DIAPH1, DICER1, DIRAS1, DIRAS2, DIRAS3, DIS3L2, DISC1, DKC1, DKK1, DLG1, DLG4, DLL1, DLL3, DLL4, DMAP1, DMC1, DMD, DMPK, DMWD, DMXL1, DMXL2, DNA2, DNAI4, DNAJA1,
DNAJB1, DNAJB2, DNAJB7, DNAJC27, DNAJC6, DNAJC7, DNM1, DNM1L, DNM2, DNM3, DNMT1, DNMT3A, DNTT, DOCK4, DOLPP1, DPP4, DPYD, DPYSL2, DRAM1, DRC8, DRD1, DRD2, DRD3, DRD4, DRD5,
DROSHA, DSP, DSTYK, DUOX1, DUOX2, DUSP1, DUSP10, DUSP12, DUSP13B, DUSP14, DUSP15, DUSP16, DUSP18, DUSP19, DUSP2, DUSP21, DUSP22, DUSP23, DUSP26, DUSP28, DUSP29, DUSP3, DUSP4, DUSP5, DUSP6,
DUSP7, DUSP8, DUSP9, DUT, DVL1, DVL2, DYNC1H1, DYNC1I1, DYRK1A, DYRK1B, DYRK2, DYRK3, E2F1, E2F2, E2F3, E2F4, E2F5, E2F6, E2F7, E2F8, E4F1, EDN1, EDNRB, EEA1, EEF1A1,
EEF1A2, EEF2, EEF2K, EFCAB11, EFCAB13, EFCAB3, EFCAB6, EFCAB7, EFCAB9, EFNA1, EFNA3, EFNA5, EFNB2, EFR3A, EFR3B, EGF, EGFR, EGLN1, EGLN2, EGLN3, EGR1, EGR2, EHMT1, EHMT2, EIF1,
EIF2A, EIF2AK1, EIF2AK2, EIF2AK3, EIF2AK4, EIF2B5, EIF2S1, EIF3A, EIF3B, EIF3C, EIF3CL, EIF3D, EIF3E, EIF3F, EIF3H, EIF3I, EIF3L, EIF4A1, EIF4A2, EIF4A3, EIF4B, EIF4E, EIF4E1B, EIF4E2, EIF4EBP1,
EIF4EBP2, EIF4EBP3, EIF4ENIF1, EIF4G1, EIF4G2, EIF4G3, EIF5, EIF5B, EIF6, ELANE, ELAVL1, ELAVL4, ELN, ELOB, ELOC, ELOVL1, ELOVL5, ELOVL6, ELOVL7, ELP1, EMD, EML1, EML2, EML3, EML4,
EML5, EML6, EN1, EN2, ENDOG, ENG, ENO1, ENO2, ENSA, ENTPD1, EOMES, EP300, EP400, EP400P1, EPAS1, EPC1, EPC2, EPCAM, EPG5, EPHA1, EPHA10, EPHA2, EPHA3, EPHA4, EPHA5,
EPHA6, EPHA7, EPHA8, EPHB1, EPHB2, EPHB3, EPHB4, EPHB6, EPHX2, EPM2A, EPO, EPOR, EPRS1, EPS15, EPS8, ERAS, ERBB2, ERBB3, ERBB4, ERCC1, ERCC4, ERCC5, ERCC6, ERCC6L, ERCC6L2,
EREG, ERN1, ERN2, ERVW-1, ESPL1, ESPN, ESR1, ESR2, ESRRA, ESS2, ETF1, ETNK1, ETS1, ETS2, EWSR1, EXO1, EXOC2, EXOC3, EXOC4, EXOC5, EXOC6, EXOC6B, EXOC7, EXOC8, EZH1,
EZH2, EZR, F2, F2RL1, F3, FAAH, FAAP24, FABP3, FABP4, FADD, FANCD2, FANCM, FAS, FASLG, FASN, FAT1, FAU, FBH1, FBL, FBP1, FBP2, FBXL19, FBXO32, FBXO8, FBXO9,
FBXW5, FBXW7, FBXW8, FCGR1A, FCGR1BP, FDPS, FEM1A, FEM1B, FEM1C, FEN1, FER, FES, FFAR1, FFAR2, FGF1, FGF11, FGF13, FGF19, FGF2, FGF21, FGF22, FGF3, FGF4, FGF6, FGF8,
FGFR1, FGFR2, FGFR3, FGFR4, FGR, FH, FHIT, FIG4, FIS1, FKBP10, FKBP11, FKBP14, FKBP15, FKBP1A, FKBP1B, FKBP1C, FKBP2, FKBP3, FKBP4, FKBP5, FKBP6, FKBP7, FKBP8, FKBP9, FLCN,
FLNA, FLT1, FLT3, FLT3LG, FLT4, FMN1, FMN2, FMNL1, FMR1, FN1, FNBP1, FNBP1L, FNIP1, FNIP2, FNTA, FOS, FOSL1, FOXA1, FOXA2, FOXA3, FOXC1, FOXC2, FOXD1, FOXD2, FOXD3,
FOXD4, FOXD4L1, FOXD4L3, FOXD4L4, FOXD4L5, FOXD4L6, FOXE1, FOXE3, FOXF1, FOXF2, FOXG1, FOXH1, FOXI1, FOXI2, FOXI3, FOXJ1, FOXJ2, FOXJ3, FOXK1, FOXK2, FOXL1, FOXL2, FOXM1, FOXN1, FOXN2,
FOXN3, FOXN4, FOXO1, FOXO3, FOXO4, FOXO6, FOXP1, FOXP2, FOXP3, FOXQ1, FOXR1, FOXR2, FOXS1, FRK, FRS2, FRY, FRYL, FSCN1, FST, FTH1, FTO, FUNDC1, FURIN, FUS, FYCO1,
FYN, FYRD1, FZD1, FZR1, G2E3, G3BP1, G6PC1, G6PD, GAA, GAB1, GAB2, GABARAP, GABARAPL1, GABARAPL2, GABBR1, GABPB1, GABRR3, GADD45A, GAK, GAMT, GANAB, GANC, GAP43, GAPDH, GAPVD1,
GART, GAS6, GAS7, GAST, GATA1, GATA2, GATA3, GATA4, GATA5, GATA6, GBA1, GBF1, GCG, GCGR, GCK, GCLC, GCN1, GDF11, GDF15, GDNF, GEM, GEMIN6, GEN1, GFAP, GFER,
GFI1, GFPT1, GFPT2, GGT1, GGT2P, GGTLC3, GH1, GHR, GHRH, GHRL, GHSR, GINS2, GIP, GIT1, GJA1, GLI1, GLI2, GLI3, GLP1R, GLRA1, GLRA2, GLRA3, GLRA4, GLRB, GLS,
GLS2, GLUD1, GLUL, GMDS, GNA11, GNA15, GNAI2, GNAQ, GNAS, GNAT3, GNB1, GNB1L, GNB2, GNB3, GNB5, GNE, GNG2, GNRH1, GNRHR, GOLGA1, GOLGA2, GOLGB1, GOLPH3, GOT2, GPAM,
GPAT3, GPAT4, GPC1, GPC3, GPER1, GPHN, GPI, GPN2, GPR22, GPR39, GPRC6A, GPT, GPX1, GPX2, GPX3, GPX4, GPX5, GPX7, GPX8, GRAP, GRAP2, GRAPL, GRB10, GRB2, GRIA1,
GRIA2, GRIA3, GRIK2, GRIN1, GRIN2A, GRIN2B, GRIN3A, GRIN3B, GRK2, GRM1, GRM2, GRM4, GRM5, GRM6, GRM7, GRM8, GRN, GSK3A, GSK3B, GSN, GSR, GSTP1, GTF3C1, GTF3C2, GTF3C5,
GTPBP4, GUCA1A, GUCA1B, GUCA1C, GUCY2C, GUK1, GYS1, GZMB, H1-0, H2AC18, H2AC20, H2AX, H2BC1, H2BC21, H3-3A, H3-3B, H3-7, H4C1, H4C11, H4C12, H4C13, H4C14, H4C15, H4C16, H4C2,
H4C3, H4C4, H4C5, H4C6, H4C8, H4C9, H6PD, HAAO, HACE1, HADH, HAMP, HAP1, HARS1, HARS2, HAVCR1, HAVCR2, HBA1, HBA2, HBB, HBEGF, HCK, HCRT, HDAC1, HDAC10, HDAC11,
HDAC2, HDAC3, HDAC4, HDAC5, HDAC6, HDAC7, HDAC8, HDAC9, HEATR5A, HEATR5B, HEATR6, HECTD3, HECW1, HECW2, HELB, HELLS, HELZ, HELZ2, HEMGN, HEXIM1, HEY1, HFE, HGF, HGS, HHAT,
HIF1A, HIF1AN, HIP1, HIP1R, HIPK2, HIPK3, HIRA, HK1, HK2, HLTF, HMGA1, HMGA2, HMGB1, HMGCR, HMGCS1, HMOX1, HNF1A, HNF4A, HNRNPA1, HNRNPA2B1, HNRNPAB, HNRNPC, HNRNPD, HNRNPDL, HNRNPK,
HNRNPUL1, HOMER1, HOMER2, HOOK1, HOXA5, HPCA, HPCAL1, HPCAL4, HPGDS, HPRT1, HPS3, HRAS, HRC, HSD17B6, HSD17B8, HSF1, HSF2, HSP90AA1, HSP90AB1, HSP90B1, HSPA1A, HSPA1B, HSPA1L, HSPA2, HSPA4,
HSPA5, HSPA8, HSPA9, HSPB1, HSPB2, HSPB3, HSPD1, HTN3, HTR1A, HTR2A, HTR3A, HTR6, HTR7, HTRA2, HTT, HUNK, HUS1, HUWE1, HYOU1, IAPP, IARS1, ICAM1, ICMT, ICOS, ICOSLG,
ID2, IDE, IDH1, IDH2, IDO1, IDO2, IFIH1, IFNA1, IFNA17, IFNA2, IFNA21, IFNAR1, IFNB1, IFNG, IFT122, IFT43, IFT57, IFT80, IFT88, IGBP1, IGF1, IGF1R, IGF2, IGF2BP1, IGF2BP3,
IGF2R, IGFBP1, IGFBP2, IGFBP3, IGFBP5, IGHMBP2, IGHV4-38-2, IHH, IKBKB, IKBKE, IKBKG, IKZF1, IL10, IL13, IL15, IL17A, IL18, IL1B, IL1R1, IL2, IL2RA, IL2RB, IL2RG, IL3, IL4,
IL5, IL6, IL6R, IL7, IL7R, IL9, ILK, IMMT, INCENP, INF2, ING1, ING2, ING3, ING4, ING5, INO80, INPP4B, INPP5B, INPP5D, INPP5F, INPPL1, INS, INSIG1, INSIG2, INSR,
INSRR, INVS, IP6K1, IP6K2, IP6K3, IPMK, IPO4, IQGAP1, IQSEC2, IRAK1, IRAK2, IRAK3, IRAK4, IRF1, IRF3, IRF4, IRF7, IRGM, IRS1, IRS2, IRS4, ISG15, ITCH, ITFG2, ITGAE,
ITGAM, ITGAX, ITGB1, ITGB4, ITK, ITPKA, ITPKB, ITPKC, ITPR1, ITPR2, ITPR3, ITSN1, ITSN2, JAG1, JAG2, JAK1, JAK2, JAK3, JAZF1, JPH3, JPT1, JUN, JUNB, JUND, JUP,
KAT2A, KAT2B, KAT5, KAT6A, KAT6B, KAT7, KAT8, KCNA1, KCND2, KCNIP1, KCNIP2, KCNIP3, KCNIP4, KCNJ11, KCNMA1, KCNQ2, KCNT1, KCTD1, KDM1A, KDM4A, KDM4B, KDM4C, KDM5C, KDM6A, KDM6B,
KDR, KEAP1, KHDRBS1, KHK, KHSRP, KIAA1549, KICS2, KIDINS220, KIF11, KIF12, KIF13A, KIF13B, KIF14, KIF15, KIF16B, KIF17, KIF18A, KIF18B, KIF19, KIF1A, KIF1B, KIF1C, KIF20A, KIF20B, KIF21A,
KIF21B, KIF22, KIF23, KIF24, KIF25, KIF26A, KIF26B, KIF27, KIF2A, KIF2B, KIF2C, KIF3A, KIF3B, KIF3C, KIF4A, KIF4B, KIF5A, KIF5B, KIF5C, KIF6, KIF7, KIF9, KIFC1, KIFC2, KIFC3,
KIN, KISS1, KIT, KITLG, KL, KLC1, KLF10, KLF11, KLF15, KLF2, KLF4, KLF5, KLF6, KLK3, KLRG1, KLRK1, KMT2A, KMT2B, KMT2C, KMT2D, KMT5A, KNG1, KPNA1, KPNA2, KPNA3,
KPNA4, KPNA5, KPNA6, KPNA7, KPTN, KRAS, KRT18, KRT5, KRT7, KRT8, KSR1, KSR2, LAG3, LAMA2, LAMB3, LAMP1, LAMP2, LAMTOR1, LAMTOR2, LAMTOR3, LAMTOR4, LAMTOR5, LAPTM4B, LARP1, LARS1,
LARS2, LATS1, LATS2, LBR, LCAT, LCK, LCN2, LCP1, LDB1, LDB2, LDHA, LDHB, LDLR, LEF1, LEFTY1, LEKR1, LEP, LEPR, LGALS3, LGALS4, LGR5, LIF, LIFR, LIG1, LIG3,
LIG4, LILRB2, LIMK1, LIMK2, LIMS1, LIMS2, LIMS3, LIMS4, LINGO2, LIPA, LIPE, LLGL1, LLGL2, LMLN, LMNA, LMNB1, LMNB2, LMO2, LOC102724560, LONRF2, LOX, LPIN1, LPIN2, LPIN3, LPL,
LRP5, LRP6, LRPAP1, LRRK1, LRRK2, LSM5, LTN1, LYN, LYPD1, M6PR, MADD, MAF, MAF1, MAFB, MAG, MAGI2, MAGI3, MALRD1, MALT1, MAP1A, MAP1B, MAP1LC3A, MAP1LC3B, MAP1LC3B2, MAP1LC3C,
MAP2, MAP2K1, MAP2K2, MAP2K3, MAP2K4, MAP2K5, MAP2K6, MAP2K7, MAP3K1, MAP3K10, MAP3K11, MAP3K13, MAP3K14, MAP3K19, MAP3K2, MAP3K20, MAP3K21, MAP3K3, MAP3K4, MAP3K5, MAP3K7, MAP3K8, MAP3K9, MAP4K1, MAP4K2,
MAP4K3, MAP4K5, MAPK1, MAPK10, MAPK11, MAPK12, MAPK13, MAPK14, MAPK15, MAPK3, MAPK4, MAPK6, MAPK7, MAPK8, MAPK9, MAPKAP1, MAPKAPK2, MAPKAPK5, MAPRE1, MAPRE3, MAPT, MARCKS, MARK2, MARK4, MAST1,
MAST2, MAST3, MATK, MAU2, MAX, MB, MBOAT2, MBOAT4, MBP, MBTPS1, MBTPS2, MC3R, MC4R, MCAT, MCL1, MCM10, MCM2, MCM3, MCM3AP, MCM4, MCM5, MCM6, MCM7, MCM8, MCM9,
MCMDC2, MCOLN1, MCPH1, MCU, MDC1, MDK, MDM2, MDM4, MDN1, MEAF6, MECP2, MED23, MED7, MEF2A, MEF2C, MEF2D, MEIOB, MELK, MEN1, MERTK, MET, METAP2, MFF, MFN1, MFN2,
MGAM, MGLL, MGMT, MIB1, MIB2, MIF, MIOS, MIPEP, MITF, MKI67, MKKS, MKNK1, MKNK2, MLANA, MLH1, MLKL, MLLT1, MLLT3, MLST8, MLX, MLXIP, MLXIPL, MLYCD, MME, MMP1,
MMP12, MMP13, MMP14, MMP15, MMP17, MMP2, MMP20, MMP27, MMP3, MMP7, MMP9, MMS19, MND1, MNT, MOB3B, MOCS1, MOCS2, MOCS3, MOG, MOGAT1, MOGAT2, MOGAT3, MOGS, MON2, MOS,
MOSPD1, MOSPD3, MOV10, MOV10L1, MPHOSPH8, MPL, MPND, MPO, MRAP, MRAS, MRE11, MRGBP, MRGPRG, MRO, MROH1, MROH2A, MROH2B, MROH6, MROH7, MROH8, MROH9, MRPL13, MRPS22, MSH2, MSH3,
MSH4, MSH5, MSH6, MSN, MST1R, MSTN, MSX1, MT-CO1, MT-ND1, MT2A, MTA1, MTA2, MTDH, MTHFD2, MTM1, MTMR1, MTMR2, MTMR3, MTPN, MUC1, MUC20, MUC4, MUC5AC, MUC6, MUL1,
MUS81, MUSK, MUTYH, MX1, MYB, MYBL2, MYC, MYCBP2, MYCL, MYCN, MYD88, MYF5, MYF6, MYH1, MYH10, MYH11, MYH13, MYH14, MYH15, MYH2, MYH3, MYH4, MYH6, MYH7, MYH7B,
MYH8, MYH9, MYL1, MYL10, MYL11, MYL12A, MYL12B, MYL2, MYL3, MYL4, MYL5, MYL6, MYL6B, MYL7, MYL9, MYLK, MYO16, MYO18A, MYO18B, MYO1C, MYO1E, MYO5A, MYO5B, MYO5C, MYOD1,
MYOG, MYOM2, MYRF, MYSM1, MZF1, NACA, NACA2, NAMPT, NANOG, NAPSA, NARS1, NAT9, NBAS, NBN, NBR1, NCALD, NCAM1, NCAPG2, NCBP1, NCBP2, NCBP2L, NCF1, NCK1, NCK2, NCOA3,
NCOR1, NCOR2, NCS1, NCSTN, NDRG1, NDUFA8, NDUFA9, NDUFB6, NDUFS4, NEDD4, NEDD4L, NEDD8, NEDD9, NEK2, NEK8, NES, NET1, NF1, NF2, NFAT5, NFATC1, NFATC2, NFATC3, NFE2, NFE2L1,
NFE2L2, NFKB1, NFKB2, NFKBIA, NFKBIB, NGDN, NGF, NGFR, NHERF1, NHERF2, NHLRC1, NID1, NIM1K, NIPBL, NKRF, NLGN1, NLGN2, NLGN3, NLGN4X, NLK, NLRP3, NME1, NME1-NME2, NME2, NMNAT1,
NMRK1, NMRK2, NMUR2, NOD1, NOD2, NOG, NOL3, NOMO1, NOMO2, NONO, NOP10, NOP53, NOS1, NOS2, NOS3, NOTCH1, NOTCH2, NOTCH3, NOTCH4, NOX1, NOX4, NOX5, NPC1, NPHS1, NPHS2,
NPM1, NPPA, NPPB, NPRL2, NPRL3, NPS, NPY, NQO1, NR0B2, NR1H3, NR1H4, NR2E3, NR3C1, NR3C2, NR4A1, NR5A1, NRAS, NRDC, NRF1, NRG1, NRL, NRP1, NRXN1, NSD1, NSD2,
NSD3, NSF, NSMCE2, NSMCE3, NT5C, NT5E, NTF3, NTF4, NTHL1, NTRK1, NTRK2, NTRK3, NTS, NUAK1, NUCLEOLIN, NUMB, NUP107, NUP153, NUP214, NUP98, NUTF2, NUTM1, NWD1, NWD2, OASL,
OCA2, OCLN, OCM, OCM2, ODC1, OGDH, OGG1, OGT, OLIG2, OMA1, OPA1, OPRK1, OPRM1, OPTN, ORC1, ORC2, ORMDL1, ORMDL2, ORMDL3, OS9, OSBP, OSBPL10, OSBPL11, OSBPL5, OSBPL8,
OSBPL9, OSM, OSR2, OTUB1, OXA1L, OXT, OXTR, P2RX7, P4HA1, P4HB, PA2G4, PABPC1, PABPC1L, PABPC3, PABPC4, PABPN1, PACS2, PACSIN1, PACSIN2, PACSIN3, PAIP1, PAK1, PAK2, PAK3, PAK4,
PAK5, PALS1, PAPSS1, PAPSS2, PARK7, PARL, PARP1, PARP2, PASK, PATL1, PAX3, PAX5, PAX6, PAX7, PAX8, PBK, PBRM1, PC, PCK1, PCK2, PCLAF, PCNA, PCNT, PCSK1, PCSK9,
PDCD1, PDCD1LG2, PDCD4, PDE3B, PDE4A, PDGFA, PDGFB, PDGFC, PDGFD, PDGFRA, PDGFRB, PDIA3, PDIK1L, PDK1, PDK2, PDK3, PDK4, PDP1, PDP2, PDPK1, PEBP1, PECAM1, PEG3, PELP1, PEPD,
PER2, PFKFB1, PFKFB2, PFKFB3, PFKFB4, PFKM, PFKP, PFN1, PGAM1, PGAM4, PGC, PGF, PGK1, PGP, PGR, PGRMC1, PGRMC2, PGS1, PHB1, PHB2, PHC3, PHF11, PHF21A, PHF21B, PHF6,
PHF7, PHGDH, PHIP, PHLPP1, PHLPP2, PI3, PI4K2A, PI4K2B, PI4KA, PIAS1, PIAS3, PIAS4, PIDD1, PIF1, PIH1D1, PIK3C3, PIK3CA, PIK3CB, PIK3CD, PIK3CG, PIK3R1, PIK3R2, PIK3R3, PIK3R4, PIK3R5,
PIKFYVE, PIM1, PIM2, PIM3, PIN1, PINK1, PIP4K2A, PIP4K2B, PIP4K2C, PIP5K1A, PIP5K1B, PIP5K1C, PIP5KL1, PISD, PIWIL1, PIWIL4, PKD1, PKD2, PKDCC, PKDREJ, PKHD1, PKLR, PKM, PKMYT1, PKN1,
PKN2, PKN3, PKP4, PLA2G15, PLA2G1B, PLA2G4A, PLAU, PLAUR, PLCB1, PLCB2, PLCB3, PLCB4, PLCD1, PLCD3, PLCD4, PLCE1, PLCG1, PLCG2, PLCH1, PLCH2, PLCL1, PLCL2, PLCZ1, PLD1, PLD2,
PLD6, PLEC, PLEK, PLEKHA5, PLEKHA7, PLEKHM1, PLG, PLIN1, PLIN2, PLK1, PLK2, PLPP1, PLS3, PLSCR1, PLSCR2, PLSCR3, PLSCR4, PLSCR5, PMAIP1, PMEL, PML, PMS2, PNPLA2, POLA1, POLB,
POLD1, POLDIP3, POLE, POLG, POLH, POLI, POLK, POLL, POLR1A, POLR1D, POLR2A, POLR2B, POMC, POMK, PON1, POR, POTEB2, POTEC, POTED, POTEE, POTEF, POTEG, POTEH, POTEI, POTEJ,
POTEM, POU5F1, PPARA, PPARG, PPARGC1A, PPARGC1B, PPIA, PPIE, PPIF, PPIG, PPL, PPM1A, PPM1D, PPM1G, PPM1K, PPP1CA, PPP1CB, PPP1CC, PPP1R11, PPP1R12A, PPP1R12B, PPP1R12C, PPP1R15A, PPP1R1B, PPP1R42,
PPP2CA, PPP2CB, PPP2R1A, PPP2R1B, PPP2R2A, PPP2R2B, PPP2R2C, PPP2R2D, PPP2R3A, PPP2R5A, PPP2R5B, PPP2R5C, PPP2R5D, PPP2R5E, PPP3CA, PPP3CB, PPP3R1, PPP3R2, PPP4C, PPP4R3A, PPP6C, PPP6R1, PPP6R2, PPP6R3, PPRC1,
PRCC, PRCP, PRDM1, PRDM10, PRDM16, PRDX1, PRDX2, PRDX3, PREX1, PREX2, PRF1, PRIM1, PRKAA1, PRKAA2, PRKAB1, PRKAB2, PRKACA, PRKACB, PRKACG, PRKAG1, PRKAG2, PRKAG3, PRKAR1A, PRKAR1B, PRKAR2A,
PRKAR2B, PRKCA, PRKCB, PRKCD, PRKCE, PRKCG, PRKCH, PRKCI, PRKCQ, PRKCSH, PRKCZ, PRKD1, PRKDC, PRKG1, PRKG2, PRKN, PRKX, PRL, PRMT1, PRNP, PRODH, PROM1, PRPF3, PRPF40A, PRPF40B,
PRPF8, PRR5, PRR5L, PSEN1, PSEN2, PSMA1, PSMB9, PSMC6, PSMD1, PSMD14, PSMD4, PSMD5, PSMD7, PSME4, PTBP1, PTCH1, PTCRA, PTEN, PTF1A, PTGER2, PTGER3, PTGER4, PTGES, PTGES3, PTGS1,
PTGS2, PTH, PTHLH, PTK2, PTK2B, PTK6, PTPA, PTPDC1, PTPN1, PTPN11, PTPN2, PTPN5, PTPRC, PTPRZ1, PTS, PTTG1, PUM1, PUM2, PVALB, PXN, PYCR1, PYY, QDPR, RAB10, RAB11A,
RAB11B, RAB11FIP3, RAB11FIP4, RAB12, RAB14, RAB17, RAB1A, RAB1B, RAB24, RAB25, RAB2A, RAB2B, RAB39A, RAB39B, RAB3IP, RAB40AL, RAB41, RAB42, RAB4A, RAB4B, RAB5A, RAB5B, RAB6A, RAB6B, RAB6C,
RAB7A, RAB7B, RAB8A, RAB8B, RABEP1, RABGEF1, RABL2A, RABL2B, RAC1, RAC2, RAC3, RACK1, RAD1, RAD17, RAD18, RAD21, RAD21L1, RAD23B, RAD50, RAD51, RAD51B, RAD51C, RAD51D, RAD52, RAD54B,
RAD54L, RAD54L2, RAD9A, RAF1, RAG1, RAG2, RAI1, RALA, RALB, RALBP1, RALGAPB, RALGDS, RAN, RANBP2, RAP1A, RAP1B, RAP1GAP, RAP2A, RAP2B, RAP2C, RAPGEF1, RAPGEF3, RAPGEF4, RARA, RASA1,
RASD1, RASD2, RASGRF1, RASGRP1, RASGRP3, RASL10A, RASL10B, RASL11A, RASL11B, RASL12, RASSF1, RB1, RB1CC1, RBFOX3, RBL1, RBL2, RBM3, RBMS1, RBP4, RBPJ, RBSN, RBX1, RC3H1, RCC1, RCVRN,
RDX, REC8, RECQL, RECQL4, RECQL5, REL, RELA, RELB, RELN, REM1, REM2, REN, RERE, RERG, RERGL, REST, RET, RETN, REV1, REV3L, RFC1, RFC2, RFC3, RFC4, RFC5,
RFX2, RFX3, RFX4, RFX5, RFX6, RFX7, RFX8, RGCC, RHBDL3, RHD, RHEB, RHEBL1, RHO, RHOA, RHOB, RHOBTB1, RHOBTB2, RHOBTB3, RHOC, RHOD, RHOF, RHOG, RHOH, RHOJ, RHOQ,
RHOT1, RHOT2, RHOU, RHOV, RIC1, RICTOR, RIGI, RING1, RIOK1, RIPK1, RIPK2, RIPK3, RIPK4, RIT1, RIT2, RMDN1, RNASE1, RNASE2, RNASE3, RNASEL, RND1, RND2, RND3, RNF152, RNF40,
RNH1, RNPEP, ROCK1, ROCK2, ROR2, ROS1, RPA1, RPA2, RPA4, RPAP3, RPGRIP1L, RPIA, RPL10A, RPL11, RPL12, RPL13, RPL13A, RPL23, RPL23A, RPL26, RPL32, RPL5, RPL7, RPL7A, RPS16,
RPS19, RPS20, RPS27A, RPS3, RPS3A, RPS6, RPS6KA1, RPS6KA2, RPS6KA3, RPS6KA4, RPS6KA5, RPS6KA6, RPS6KB1, RPS6KB2, RPS6KC1, RPTOR, RRAD, RRAGA, RRAGB, RRAGC, RRAGD, RRAS, RRAS2, RRM1, RRM2,
RRM2B, RRN3, RRS1, RSPH6A, RTL10, RTN4, RUBCN, RUNX2, RUNX3, RUVBL1, RUVBL2, RYR1, RYR2, S100A4, S100A6, S100B, S1PR1, S1PR2, SACM1L, SACS, SAG, SAMD1, SASH1, SBF1, SBF2,
SCAP, SCD, SCFD1, SCGB1D4, SCGN, SCN1A, SCN2A, SCN8A, SCO2, SCUBE1, SCUBE2, SCUBE3, SCYL2, SDC1, SDHA, SDHB, SDHC, SDHD, SEC13, SEC16A, SEC23A, SEC24B, SEC31A, SEH1L, SELE,
SELL, SELP, SEMA3A, SEMA4F, SERPINA1, SERPINA4, SERPINB5, SERPINE1, SESN1, SESN2, SESN3, SETBP1, SETD1A, SETD1B, SETD2, SETD7, SETDB1, SETDB2, SETMAR, SETX, SF3B5, SFN, SFPQ, SGF29, SGK1,
SGK2, SGK3, SGTA, SGTB, SH2D1B, SH3BP4, SH3BP5, SH3GL1, SH3GL2, SH3GL3, SH3GLB1, SH3RF1, SHANK1, SHANK2, SHBG, SHC1, SHH, SHPK, SHPRH, SIAH1, SIK1, SIK2, SIL1, SIN3A, SIN3B,
SIRT1, SIRT2, SIRT3, SIRT4, SIRT5, SIRT6, SIRT7, SKIC2, SKIC8, SKP1, SKP2, SLAMF1, SLC10A1, SLC12A2, SLC12A5, SLC15A1, SLC15A2, SLC15A3, SLC15A4, SLC16A1, SLC16A3, SLC16A4, SLC16A7, SLC1A1, SLC1A2,
SLC1A3, SLC1A4, SLC1A5, SLC1A6, SLC1A7, SLC22A1, SLC25A16, SLC25A6, SLC26A2, SLC26A5, SLC27A1, SLC2A1, SLC2A10, SLC2A12, SLC2A13, SLC2A14, SLC2A2, SLC2A3, SLC2A4, SLC2A4RG, SLC2A5, SLC2A6, SLC2A8, SLC36A1, SLC36A2,
SLC36A3, SLC36A4, SLC38A1, SLC38A2, SLC38A3, SLC38A4, SLC38A5, SLC38A7, SLC38A8, SLC38A9, SLC39A7, SLC3A2, SLC41A1, SLC43A1, SLC49A4, SLC5A1, SLC5A2, SLC6A14, SLC6A3, SLC6A4, SLC7A1, SLC7A11, SLC7A5, SLC7A6, SLC7A8,
SLC9A1, SLC9A3, SLF1, SLK, SLMAP, SMAD1, SMAD2, SMAD3, SMAD4, SMAD5, SMAD6, SMAD7, SMAD9, SMARCA1, SMARCA2, SMARCA4, SMARCA5, SMARCAL1, SMARCD1, SMC1A, SMC3, SMC4, SMC5, SMCR8, SMDT1,
SMG1, SMG5, SMG6, SMG7, SMG8, SMG9, SMO, SMPD1, SMPD2, SMUG1, SMURF1, SMURF2, SMYD1, SMYD2, SMYD3, SMYD4, SMYD5, SNAI1, SNAI2, SNAP23, SNAP25, SNAP29, SNCA, SNCAIP, SNRNP200,
SNX1, SNX10, SNX11, SNX12, SNX2, SNX3, SNX30, SNX4, SNX7, SNX8, SOCS1, SOCS2, SOCS3, SOCS4, SOCS5, SOCS6, SOCS7, SOD1, SOD2, SORT1, SOS1, SOX2, SOX9, SP1, SP3,
SP7, SP8, SPAG5, SPAG6, SPARC, SPATA21, SPG7, SPHK1, SPHK2, SPI1, SPICE1, SPO11, SPON1, SPP1, SQLE, SQSTM1, SRC, SRCAP, SREBF1, SREBF2, SRF, SRMS, SRPK2, SRPRB, SRR,
SRRM2, SRSF1, SRSF2, SRSF7, SSH1, SSH2, SSH3, SSRP1, SST, SSTR1, SSTR2, SSTR3, SSTR4, SSTR5, STAC3, STAG1, STAMBP, STAMBPL1, STARD9, STAT1, STAT2, STAT3, STAT4, STAT5A, STAT5B,
STAT6, STAU1, STIM1, STK11, STK11IP, STK17B, STK24, STK25, STK26, STK32A, STK32B, STK32C, STK33, STK35, STK36, STK38, STK38L, STK40, STMN1, STN1, STRADA, STRIP1, STRIP2, STRN, STUB1,
STX12, STX17, STX6, STXBP5, STXBP5L, STXBP6, STYX, STYXL1, STYXL2, SUCLG2, SUFU, SUMO1, SUMO2, SUPT16H, SUPT20H, SUPT3H, SURF1, SUV39H1, SUV39H2, SYK, SYN1, SYNGAP1, SYNJ1, SYNJ2, SYNPO,
SYP, SZT2, TAB1, TAB2, TAC1, TADA1, TADA2A, TADA2B, TADA3, TAF1, TAF10, TAF12, TAF1A, TAF1L, TAF2, TAF3, TAF4, TAF5, TAF5L, TAF6, TAF6L, TAF7, TAF7L, TAF9B, TAGLN,
TALDO1, TAOK3, TARDBP, TAS1R1, TAS1R3, TBC1D1, TBC1D4, TBC1D7, TBCD, TBCK, TBK1, TBL1X, TBL1XR1, TBL2, TBP, TBPL1, TBPL2, TBR1, TBX1, TBX21, TCERG1, TCF20, TCF3, TCF4, TCF7L2,
TCHP, TCIRG1, TCL1A, TCL1B, TCOF1, TCP1, TDO2, TDP2, TEAD1, TEC, TECPR1, TEK, TELO2, TEN1-CDK3, TEP1, TERF1, TERT, TESC, TET2, TFAM, TFE3, TFEB, TFEC, TFG, TFPI,
TFRC, TG, TGFA, TGFB1, TGFBI, TGFBR1, TGFBR2, TGFBRAP1, TGM1, TGM2, TGM5, TH, THADA, THBS1, THBS2, THEM4, THOC2, THOC3, THPO, THY1, TIA1, TIAL1, TIAM1, TIE1, TIGAR,
TIGIT, TIMELESS, TIMP1, TIMP2, TIMP3, TIPIN, TIPRL, TIRAP, TJP1, TKT, TKTL1, TLR1, TLR10, TLR2, TLR3, TLR4, TLR5, TLR6, TLR7, TLR8, TLR9, TMCO4, TMEM127, TMPRSS2, TNF,
TNFAIP3, TNFRSF10A, TNFRSF10B, TNFRSF11B, TNFRSF13C, TNFRSF18, TNFRSF1A, TNFRSF1B, TNFRSF4, TNFRSF8, TNFRSF9, TNFSF10, TNFSF11, TNFSF13B, TNK2, TNKS, TNNC1, TNNC2, TNNI3K, TNRC6A, TNS1, TNS2, TNS3, TNS4, TOMM20,
TOP1, TOP2A, TOP2B, TOPBP1, TOR1A, TP53, TP53AIP1, TP53BP1, TP53I3, TP53INP1, TP63, TP73, TPCN1, TPCN2, TPM3, TPMT, TPR, TPRKB, TPT1, TPTE, TPTE2, TPX2, TRADD, TRAF2, TRAF3,
TRAF6, TRAF7, TRAPPC9, TRDMT1, TREH, TRH, TRIB1, TRIB2, TRIB3, TRIM23, TRIM24, TRIM28, TRIM33, TRIM44, TRIM54, TRIM63, TRIO, TRIP10, TRIP12, TRMT61A, TRPA1, TRPC1, TRPM6, TRPM7, TRPM8,
TRPS1, TRPV1, TRRAP, TSC1, TSC2, TSEN54, TSHR, TSSK1B, TSSK2, TSSK3, TSSK4, TSSK6, TTBK2, TTI1, TTI2, TTN, TTR, TUBB, TUBB2A, TWIST1, TXK, TXN, TXNDC9, TXNIP, TYK2,
TYMS, TYR, TYRO3, UBA52, UBASH3B, UBB, UBBP4, UBC, UBD, UBE2A, UBE2B, UBE2E2, UBE2E3, UBE2K, UBE2L3, UBE2O, UBE2S, UBE2V1, UBE2V2, UBE2Z, UBE3A, UBE3B, UBL4A, UBL4B, UBN1,
UBQLN1, UBQLN2, UBQLN4, UBR1, UBR2, UBR4, UBR5, UBTF, UCHL1, UCK1, UCK2, UCKL1, UCN, UCP1, UCP2, UCP3, UGP2, UGT1A1, UGT1A10, UGT1A3, UGT1A4, UGT1A5, UGT1A6, UGT1A7, UGT1A8,
UGT1A9, UGT2A2, UGT2A3, UGT2B10, UGT2B11, UGT2B15, UGT2B17, UGT2B28, UGT2B4, UGT2B7, UGT3A1, UGT3A2, UGT8, UHMK1, ULK1, ULK2, ULK3, ULK4, UMPS, UNK, UNKL, UPF1, UPF2, UPF3A, UPF3B,
UPK2, UQCRFS1, USF1, USF2, USP10, USP14, USP22, USP27X, USP3, USP30, USP32, USP44, USP46, USP49, USP51, USP6, USP7, USP8, USP9X, UTRN, UVRAG, VAC14, VAMP7, VAMP8, VAPA,
VAPB, VASH1, VASP, VAV1, VCAM1, VCAN, VCL, VCP, VDAC1, VDR, VEGFA, VEGFB, VEGFC, VEGFD, VEPH1, VHL, VIL1, VIP, VIPR2, VMP1, VPS11, VPS13A, VPS13B, VPS13C, VPS13D,
VPS16, VPS18, VPS26A, VPS33A, VPS35, VPS39, VPS41, VPS4A, VPS52, VPS53, VPS54, VPS8, VSNL1, VTN, VWF, WAC, WAPL, WAS, WASL, WDFY1, WDFY2, WDFY3, WDFY4, WDHD1, WDR17,
WDR18, WDR20, WDR24, WDR33, WDR37, WDR38, WDR41, WDR5, WDR59, WDR7, WDR72, WDR77, WDR81, WDR90, WDSUB1, WDTC1, WEE1, WEE2, WFDC1, WIPF1, WIPF2, WIPF3, WIPI1, WIPI2, WNK1,
WNT1, WNT10A, WNT10B, WNT2, WNT2B, WNT3, WNT3A, WNT4, WNT5A, WNT7A, WRN, WSB1, WT1, WWOX, WWP1, WWP2, WWTR1, XBP1, XIAP, XPA, XPNPEP3, XPO1, XPO4, XPO5, XPO6,
XRCC3, XRCC4, XRCC5, XRCC6, XRN1, YAP1, YBX1, YEATS2, YEATS4, YES1, YIPF1, YTHDC2, YWHAB, YWHAE, YWHAG, YWHAH, YWHAQ, YWHAZ, YY1, YY2, ZAP70, ZBTB16, ZBTB22, ZBTB6, ZC3H12A,
ZC3H13, ZDHHC17, ZEB1, ZEB2, ZFAND4, ZFYVE1, ZGLP1, ZGRF1, ZHX2, ZIC1, ZIC3, ZKSCAN3, ZMPSTE24, ZMYND15, ZNF141, ZNF148, ZNF395, ZNF77, ZNF839, ZNFX1, ZNRF2, ZRANB3, ZSCAN1, ZSCAN26

Kinase: MTOR (mechanistic target of rapamycin kinase)
